Organism: Homo sapiens
Source: Enrichr library Rummagene signatures
Set type: gene sets mined from supplementary tables of open-access papers
Resource: https://rummagene.com/

Labelled down (238):
GSTM1, SYT9, EFEMP1, LY6G6D, IP6K3, MAPK10, MASP1, ST8SIA1, MSX2, RHOJ, RAB40B, GSTM5, HOXD10, ANKRD45, HHIPL2, BMP5, GLIS1, UNC5C, KRT14, HAPLN1, B4GALT6, PPL, BMP2, KCNH2, ARHGAP28,
IDH3A, RBP4, ANKDD1A, FAM107A, PDE11A, DNTTIP1, S100A4, THSD7A, MYO7A, EPHB1, IL15, CHN1, NTRK1, NELL2, HOXD11, AGTR1, ADGRD1, TJP2, CD200, FAS, FGF14, PAPPA, RBPMS2, ATRNL1, PDE3B,
PEX14, LINGO2, EMX2, FOXQ1, MST1, CXCL13, RAB40AL, RIMS3, HSPB3, RGS22, CADPS, TBL1Y, SYN2, CLXN, HS6ST2, ACTC1, TRERF1, GSTM3, ENTPD3, BCO2, RAB40A, PPARG, CA3, PTGS1, PRKCA,
FBLN1, CNTN3, STAC, GPR155, DLG2, COLGALT2, CES1, FAM169A, NRK, CHGB, ADAMTS5, KCND3, IMPA2, DKK1, UTY, PRKCB, SLC47A1, TMEM37, FXYD6, SYT1, ASPA, ELANE, STXBP5L, LGR6, CYP3A5,
RAB37, RBP1, TSLP, ANGPTL2, ZNF804A, MAP2, PRKAR2B, KRT17, ODAD3, MST1L, PLAC9, SPATA6, LARGE1, CLGN, ATP1A2, HS3ST3A1, HOOK1, PGF, MLC1, SLC38A5, PRR18, SHANK2, RASL12, NTNG1, ATAD1,
PTGFR, LNPK, CKM, PTGDS, PKIA, TRHDE, CACNA1B, LSAMP, SERPINA5, PDE1C, CAMK1G, NTRK3, MAL, OSBPL6, SMAD6, PCLO, EMB, TMEM200C, PENK, FAH, SMTNL2, SMOC1, KCNJ3, TBL1X, TMEM108,
IL17D, SGCD, SEMA3E, KLHL14, ADSS1, DYNLRB2, GIPC2, SLC6A16, EPHA7, FABP7, RAB9B, EIF4EBP2, ME1, PON3, IGSF1, TFPI, FADS1, KL, PRSS35, L3MBTL4, ACTA1, ADGRL3, FBLN7, LIMCH1, NTN4,
FOXF2, ALDH1L2, FBXL2, ARHGEF9, TMEM100, GPM6A, PKIB, SSBP2, KCTD14, RYR2, LRP1B, PPP1R1A, DOCK3, RSPH9, NDNF, CFD, ELMOD1, CDH10, AOX1, SPOCK3, TGFB3, FBXO2, RIPOR3, HMGCLL1, TBX5,
NCAM1, SBSPON, CENPV, AS3MT, ID4, CES1P1, GSTM2, ZNF536, HOXD13, STARD4, DIAPH2, CA14, PGAP2, VSIG10L, FERMT1, EDNRB, TIMP4, SLC47A2, ABCC6, KCNK3, OCA2, KCNE3, APBA2, TVP23A, RBFOX1,
SPON1, GATA5, LRRN1, CCDC181, GATA6, FXYD6P3, SPECC1, RNF112, MCF2, UQCC2, TMEM158, PDE4D, CCDC85A

Gene list: PMC7136968-EMMM-12-e11466-s004.xlsx-GeneSets-Tumor Down - Prostate Cancer Stroma - GSE26910
Study: PMC7136968, GSE26910
